Phenotype: embryonic/larval aorta
Species: Drosophila melanogaster
Database: FlyBase phenotype annotations (phenotypic class, or the anatomical structure affected)
Description: The embryonic/larval dorsal vessel from its anterior tip to the middle of segment 4, where it broadens to become the heart (Campos-Ortega and Hartenstein, 1997). Its anterior end is a funnel-shaped cardiac outflow tract (Zmojdzian et al., 2008).
Identifier: FBbt:00001674
Synonyms: larval aorta
Parent terms: is a multicellular structure; part of embryonic/larval dorsal vessel

Genes whose perturbation gives this phenotype (2):
- abd-A (abdominal A): abd-A<MX1> (ectopic) PMID:12435360
- ena (enabled): ena<GC5> (embryonic stage) PMID:33587326
